Cleft Palate
Homo sapiens, DisGeNET, curated associations

UMLS: C0008925
Class: Congenital Abnormality

Associated genes (81):
- SATB2 (SATB homeobox 2): score 0.89; CTD, GENOMICS_ENGLAND; 3 papers
- IRF6 (interferon regulatory factor 6): score 0.70; CTD, GENOMICS_ENGLAND; 1 papers
- COL2A1 (collagen type II alpha 1 chain): score 0.64; CTD, GENOMICS_ENGLAND; 2 papers
- NEDD4L (NEDD4 like E3 ubiquitin protein ligase): score 0.62; CTD, GENOMICS_ENGLAND; 1 papers
- MSX1 (msh homeobox 1): score 0.50; CTD; 3 papers
- FOXE1 (forkhead box E1): score 0.49; GENOMICS_ENGLAND; 1 papers
- TBX22 (T-box transcription factor 22): score 0.49; GENOMICS_ENGLAND; 1 papers
- TBX1 (T-box transcription factor 1): score 0.47; GENOMICS_ENGLAND; 0 papers
- FGFR1 (fibroblast growth factor receptor 1): score 0.45; CTD; 1 papers
- TP63 (tumor protein p63): score 0.45; CTD; 1 papers
- FGFR2 (fibroblast growth factor receptor 2): score 0.43; CTD; 2 papers
- MEIS2 (Meis homeobox 2): score 0.43; GENOMICS_ENGLAND; 1 papers
- COL11A2 (collagen type XI alpha 2 chain): score 0.42; GENOMICS_ENGLAND; 0 papers
- SOX9 (SRY-box transcription factor 9): score 0.42; GENOMICS_ENGLAND; 1 papers
- COL11A1 (collagen type XI alpha 1 chain): score 0.41; GENOMICS_ENGLAND; 0 papers
- EDN1 (endothelin 1): score 0.41; GENOMICS_ENGLAND; 0 papers
- FOXC2 (forkhead box C2): score 0.41; GENOMICS_ENGLAND; 0 papers
- HOXA2 (homeobox A2): score 0.41; GENOMICS_ENGLAND; 1 papers
- RPL5 (ribosomal protein L5): score 0.41; GENOMICS_ENGLAND; 1 papers
- RBM10 (RNA binding motif protein 10): score 0.41; GENOMICS_ENGLAND; 1 papers
- KIF7 (kinesin family member 7): score 0.41; CTD; 1 papers
- COL9A1 (collagen type IX alpha 1 chain): score 0.40; GENOMICS_ENGLAND; 1 papers
- COL9A2 (collagen type IX alpha 2 chain): score 0.40; GENOMICS_ENGLAND; 1 papers
- COL9A3 (collagen type IX alpha 3 chain): score 0.40; GENOMICS_ENGLAND; 0 papers
- ATN1 (atrophin 1): score 0.40; GENOMICS_ENGLAND; 1 papers
- EDNRA (endothelin receptor type A): score 0.40; GENOMICS_ENGLAND; 0 papers
- FGF8 (fibroblast growth factor 8): score 0.40; CTD; 1 papers
- FGF9 (fibroblast growth factor 9): score 0.40; CTD; 1 papers
- FGFR3 (fibroblast growth factor receptor 3): score 0.40; CTD; 1 papers
- GNAI3 (G protein subunit alpha i3): score 0.40; GENOMICS_ENGLAND; 0 papers
- KCNJ2 (potassium inwardly rectifying channel subfamily J member 2): score 0.40; GENOMICS_ENGLAND; 1 papers
- PLCB4 (phospholipase C beta 4): score 0.40; GENOMICS_ENGLAND; 0 papers
- PTCH1 (patched 1): score 0.40; CTD; 1 papers
- RPL11 (ribosomal protein L11): score 0.40; GENOMICS_ENGLAND; 0 papers
- RPS26 (ribosomal protein S26): score 0.40; GENOMICS_ENGLAND; 1 papers
- RPS28 (ribosomal protein S28): score 0.40; GENOMICS_ENGLAND; 0 papers
- SNRPB (small nuclear ribonucleoprotein polypeptides B and B1): score 0.40; GENOMICS_ENGLAND; 1 papers
- CASK (calcium/calmodulin dependent serine protein kinase): score 0.40; CTD; 1 papers
- TXNL4A (thioredoxin like 4A): score 0.40; GENOMICS_ENGLAND; 1 papers
- TGDS (TDP-glucose 4,6-dehydratase): score 0.40; GENOMICS_ENGLAND; 1 papers
- TMCO1 (transmembrane and coiled-coil domains 1): score 0.40; GENOMICS_ENGLAND; 0 papers
- SELENOI (selenoprotein I): score 0.40; GENOMICS_ENGLAND; 0 papers
- TSR2 (TSR2 ribosome maturation factor): score 0.40; GENOMICS_ENGLAND; 0 papers
- AMER1 (APC membrane recruitment protein 1): score 0.40; GENOMICS_ENGLAND; 0 papers
- TGFB3 (transforming growth factor beta 3): score 0.39; CTD; 2 papers
- BMP2 (bone morphogenetic protein 2): score 0.33; GENOMICS_ENGLAND; 1 papers
- FGF10 (fibroblast growth factor 10): score 0.32; CTD; 1 papers
- SUMO1 (small ubiquitin like modifier 1): score 0.32; CTD; 1 papers
- MTR (5-methyltetrahydrofolate-homocysteine methyltransferase): score 0.31; CTD; 1 papers
- RYK (receptor like tyrosine kinase): score 0.31; CTD; 1 papers
- TGFB1 (transforming growth factor beta 1): score 0.31; CTD; 1 papers
- TYMS (thymidylate synthetase): score 0.31; CTD; 1 papers
- CBFB (core-binding factor subunit beta): score 0.30; CTD; 1 papers
- CHD1 (chromodomain helicase DNA binding protein 1): score 0.30; GENOMICS_ENGLAND; 0 papers
- CHUK (component of inhibitor of nuclear factor kappa B kinase complex): score 0.30; CTD; 1 papers
- CTNND1 (catenin delta 1): score 0.30; GENOMICS_ENGLAND; 1 papers
- DLG1 (discs large MAGUK scaffold protein 1): score 0.30; CTD; 1 papers
- EGF (epidermal growth factor): score 0.30; CTD; 1 papers
- FGF2 (fibroblast growth factor 2): score 0.30; CTD; 1 papers
- FGF3 (fibroblast growth factor 3): score 0.30; CTD; 1 papers
- FGF7 (fibroblast growth factor 7): score 0.30; CTD; 1 papers
- MNT (MAX network transcriptional repressor): score 0.30; CTD; 1 papers
- MYC (MYC proto-oncogene, bHLH transcription factor): score 0.30; CTD; 1 papers
- NOS3 (nitric oxide synthase 3): score 0.30; CTD; 1 papers
- PDGFRA (platelet derived growth factor receptor alpha): score 0.30; CTD; 1 papers
- PGM1 (phosphoglucomutase 1): score 0.30; GENOMICS_ENGLAND; 0 papers
- RARG (retinoic acid receptor gamma): score 0.30; CTD; 1 papers
- SIM2 (SIM bHLH transcription factor 2): score 0.30; CTD; 1 papers
- SLC19A1 (solute carrier family 19 member 1): score 0.30; CTD; 1 papers
- TGFB2 (transforming growth factor beta 2): score 0.30; CTD; 1 papers
- FZD4 (frizzled class receptor 4): score 0.30; CTD; 1 papers
- ARHGAP29 (Rho GTPase activating protein 29): score 0.30; GENOMICS_ENGLAND; 1 papers
- EIF4A3 (eukaryotic translation initiation factor 4A3): score 0.30; GENOMICS_ENGLAND; 1 papers
- SPRY2 (sprouty RTK signaling antagonist 2): score 0.30; CTD; 1 papers
- MTHFS (methenyltetrahydrofolate synthetase): score 0.30; CTD; 1 papers
- NMNAT2 (nicotinamide nucleotide adenylyltransferase 2): score 0.30; GENOMICS_ENGLAND; 2 papers
- MED13L (mediator complex subunit 13L): score 0.30; GENOMICS_ENGLAND; 1 papers
- BHMT2 (betaine--homocysteine S-methyltransferase 2): score 0.30; CTD; 1 papers
- INTS1 (integrator complex subunit 1): score 0.30; GENOMICS_ENGLAND; 0 papers
- BNC2 (basonuclin zinc finger protein 2): score 0.30; CTD; 1 papers
- ACBD5 (acyl-CoA binding domain containing 5): score 0.30; GENOMICS_ENGLAND; 0 papers
